NAD+ poly-ADP-ribosyltransferase activity
Xenopus tropicalis, Gene Ontology annotations

Catalysis of the reaction: NAD+ + (ADP-D-ribosyl)(n)-acceptor = nicotinamide + (ADP-D-ribosyl)(n+1)-acceptor.

Identifier: GO:0003950
Synonyms: NAD ADP-ribosyltransferase activity
Parent terms: is a pentosyltransferase activity
Aspect: molecular function
Evidence codes: IBA biological aspect of ancestor; IEA electronic annotation

Genes annotated directly: enables, IEA; IBA (22):
- parp4 (poly(ADP-ribose) polymerase family member 4)
- LOC100490338 (protein mono-ADP-ribosyltransferase PARP12)
- parp12.3 (poly(ADP-ribose) polymerase family member 12)
- parp2 (poly(ADP-ribose) polymerase 2)
- tiparp (TCDD inducible poly(ADP-ribose) polymerase)
- parp3 (poly(ADP-ribose) polymerase family member 3)
- LOC116407752 (protein mono-ADP-ribosyltransferase PARP15-like)
- LOC100494827 (protein mono-ADP-ribosyltransferase TIPARP)
- parp14.3 (protein mono-ADP-ribosyltransferase PARP14, gene 3)
- LOC108648817 (protein mono-ADP-ribosyltransferase PARP15-like)
- parp9 (poly(ADP-ribose) polymerase family member 9)
- parp14.2 (poly (ADP-ribose) polymerase family, member 14, gene 2)
- parp6 (poly(ADP-ribose) polymerase family member 6)
- LOC101731886 (protein mono-ADP-ribosyltransferase PARP15-like)
- LOC101732240 (protein mono-ADP-ribosyltransferase TIPARP)
- LOC100491162 (protein mono-ADP-ribosyltransferase PARP15)
- parp8 (poly(ADP-ribose) polymerase family member 8)
- parp16 (poly(ADP-ribose) polymerase family member 16)
- parp10 (poly(ADP-ribose) polymerase family member 10)
- LOC100494987 (protein mono-ADP-ribosyltransferase TIPARP)
- parp1 (poly(ADP-ribose) polymerase 1)
- parp4.3 (protein mono-ADP-ribosyltransferase PARP4 gene 3)

Genes annotated directly: enables, IEA (14):
- zc3av1 (zinc finger CCCH-type antiviral protein 1)
- parp14.6 (protein mono-ADP-ribosyltransferase PARP14, gene 6)
- tnks2 (tankyrase, TRF1-interacting ankyrin-related ADP-ribose polymerase 2)
- parp14l (poly (ADP-ribose) polymerase family, member 14 like gene 1)
- parp4.4 (poly(ADP-ribose) polymerase family member 4 gene 4)
- LOC116406428 (poly(ADP-ribose) polymerase family member 9)
- parp14.5 (protein mono-ADP-ribosyltransferase PARP14, gene 5)
- parp4.5 (protein mono-ADP-ribosyltransferase PARP4 gene 5)
- parp12.4 (protein mono-ADP-ribosyltransferase PARP12)
- parp4.2 (protein mono-ADP-ribosyltransferase PARP4 gene 2)
- tnks (tankyrase, TRF1-interacting ankyrin-related ADP-ribose polymerase)
- parp14.4 (protein mono-ADP-ribosyltransferase PARP14, gene 4)
- parp14l.2 (Poly ADP Ribose Polymerase member 14 like, gene 2)
- parp11 (poly(ADP-ribose) polymerase family member 11)

Genes annotated directly: enables, IBA (20):
- LOC100489821
- parp14 (poly(ADP-ribose) polymerase family member 14 gene 1)
- art1.2 (ADP-ribosyltransferase 1 gene 2)
- fmnl2 (formin like 2)
- LOC100493422 (ecto-ADP-ribosyltransferase 5-like)
- LOC116408937 (ecto-ADP-ribosyltransferase 5-like)
- art5 (ADP-ribosyltransferase 5)
- art5l.3 (ADP ribosyltransferase 5 like gene 3)
- LOC116408723 (erythroblast NAD(P)(+)--arginine ADP-ribosyltransferase-like)
- LOC100489490
- sirt4 (sirtuin 4)
- LOC108648819
- LOC116408630
- LOC100489326
- LOC100485144
- LOC101731378
- LOC100170623
- LOC105947701
- art1 (ADP-ribosyltransferase 1 gene 1)
- XB5799088 (provisional ortholog of ADP-ribosyltransferase 5)
